Organism: Arabidopsis thaliana
Source: Gene Ontology annotations
Aspect: biological process
Evidence codes: IDA direct assay

Genes annotated directly (3):
- ANNAT1 (annexin 1): acts upstream of or within, IDA PMID:22523205
- KCO1 (Outward rectifying potassium channel protein): acts upstream of or within, IDA PMID:31201323
- KCO6 (Ca2+ activated outward rectifying K+ channel 6): acts upstream of or within, IDA PMID:31201323

GO term: potassium ion export across plasma membrane
The directed movement of potassium ions from inside of a cell, across the plasma membrane and into the extracellular region.
Identifier: GO:0097623
Synonyms: potassium export across plasma membrane; potassium ion export from cell
Parent terms: is a potassium ion transmembrane transport; is a export across plasma membrane
